Organism: Gallus gallus
Source: Gene Ontology annotations
Aspect: biological process
Evidence codes: IBA biological aspect of ancestor; IEA electronic annotation

Genes annotated directly (2):
- METTL14 (methyltransferase like 14): involved in, IBA
- METTL3 (methyltransferase like 3): involved in, IBA; IEA

Genes annotated directly: involved in, IEA (6):
- HNRNPAB (heterogeneous nuclear ribonucleoprotein A/B)
- ADAR (adenosine deaminase, RNA specific)
- A1CF (APOBEC1 complementation factor)
- CMTR1 (cap methyltransferase 1)
- ADARB1 (adenosine deaminase, RNA specific B1)
- WTAP (Wilms tumor 1 associated protein)

Further genes annotated to more specific terms (11):
- TRUB2 (TruB pseudouridine synthase family member 2)
- PUSL1 (pseudouridylate synthase-like 1)
- RPUSD4 (RNA pseudouridylate synthase domain containing 4)
- A0A8V0ZRA9
- PUS3 (pseudouridylate synthase 3)
- RPUSD3 (RNA pseudouridylate synthase domain containing 3)
- PUS7L (pseudouridylate synthase 7 like)
- DKC1 (dyskerin pseudouridine synthase 1)
- PUS7 (pseudouridine synthase 7)
- RPUSD2 (RNA pseudouridylate synthase domain containing 2)
- PUS1 (pseudouridylate synthase 1)

GO term: mRNA modification
The covalent alteration of one or more nucleotides within an mRNA molecule to produce an mRNA molecule with a sequence that differs from that coded genetically.
Identifier: GO:0016556
Parent terms: is a RNA modification; is a mRNA metabolic process
Child terms with annotated genes: mRNA pseudouridine synthesis (11)
